Organism: Rattus norvegicus
Source: Gene Ontology annotations
Aspect: biological process
Evidence codes: ISS sequence or structural similarity

Genes annotated directly (2):
- Chtf8 (chromosome transmission fidelity factor 8): involved in, ISS
- Rfc2 (replication factor C subunit 2): involved in, ISS

GO term: positive regulation of DNA-directed DNA polymerase activity
Any process that activates or increases the frequency, rate or extent of DNA-directed DNA polymerase activity.
Identifier: GO:1900264
Synonyms: activation of deoxynucleoside-triphosphate:DNA deoxynucleotidyltransferase (DNA-directed) activity; activation of deoxyribonucleic acid duplicase activity; activation of deoxyribonucleic duplicase activity; activation of DNA duplicase activity; activation of DNA nucleotidyltransferase (DNA-directed) activity; activation of DNA replicase activity
Parent terms: is a positive regulation of catalytic activity; is a regulation of transferase activity; is a positive regulation of DNA biosynthetic process
